Organism: Homo sapiens
Source: miEAA, GO Annotations indirect mature

microRNAs (48):
- hsa-miR-6802-5p
- hsa-miR-423-3p
- hsa-miR-4713-3p
- hsa-miR-7106-5p
- hsa-miR-9-3p
- hsa-miR-6825-5p
- hsa-miR-155-5p
- hsa-miR-488-3p
- hsa-miR-519a-3p
- hsa-miR-5692a
- hsa-miR-661
- hsa-miR-1-3p
- hsa-let-7a-2-3p
- hsa-miR-4753-5p
- hsa-miR-4485-5p
- hsa-miR-6132
- hsa-miR-552-3p
- hsa-miR-3177-5p
- hsa-miR-6778-3p
- hsa-miR-6506-5p
- hsa-miR-320d
- hsa-miR-4521
- hsa-miR-4429
- hsa-miR-769-3p
- hsa-miR-6836-5p
- hsa-miR-5681a
- hsa-miR-335-5p
- hsa-miR-622
- hsa-miR-320b
- hsa-miR-766-5p
- hsa-miR-484
- hsa-let-7g-3p
- hsa-miR-320c
- hsa-miR-1247-3p
- hsa-miR-320a-3p
- hsa-miR-6730-5p
- hsa-miR-619-5p
- hsa-miR-6722-3p
- hsa-miR-519c-3p
- hsa-miR-450b-3p
- hsa-miR-4264
- hsa-miR-6800-5p
- hsa-miR-519b-3p
- hsa-miR-4706
- hsa-miR-1205
- hsa-miR-302a-5p
- hsa-miR-638
- hsa-miR-1909-3p

microRNA set: phosphatidylserine catabolic process (GO:0006660)
